# adenylate cyclase-inhibiting G protein-coupled glutamate receptor signaling pathway

Organism: Mus musculus
Source: Gene Ontology annotations
Aspect: biological process
Evidence codes: IEA electronic annotation; ISO sequence orthology; ISS sequence or structural similarity

An adenylate cyclase-inhibiting G protein-coupled receptor signaling pathway initiated by glutamate binding to its receptor, and ending with the regulation of a downstream cellular process.

Genes annotated directly (4):
- Grm7 (glutamate receptor, metabotropic 7): involved in, ISS; ISO; IEA
- Grm4 (glutamate receptor, metabotropic 4): involved in, ISS; ISO
- Grm8 (glutamate receptor, metabotropic 8): involved in, ISS; ISO
- Grm6 (glutamate receptor, metabotropic 6): involved in, ISO; IEA

Genes annotated directly: involved in, IEA (5):
- Grm3 (glutamate receptor, metabotropic 3)
- Grm1 (glutamate receptor, metabotropic 1)
- Grik3 (glutamate receptor, ionotropic, kainate 3)
- Grm2 (glutamate receptor, metabotropic 2)
- Grm5 (glutamate receptor, metabotropic 5)

Identifier: GO:0007196
Synonyms: adenylate cyclase-inhibiting G-protein coupled glutamate receptor signaling pathway; inhibition of adenylate cyclase activity by metabotropic glutamate receptor signaling pathway; inhibition of adenylate cyclase activity by metabotropic glutamate receptor signalling pathway; metabotropic glutamate receptor, adenylate cyclase inhibiting pathway; metabotropic glutamate receptor, adenylyl cyclase inhibiting pathway
Parent terms: is a adenylate cyclase-inhibiting G protein-coupled receptor signaling pathway; is a G protein-coupled glutamate receptor signaling pathway
